Inner Medullary Collecting Ductal Cell Kidney Mouse
Mus musculus, Enrichr library CellMarker 2024

Set type: marker genes of a cell type
Resource: http://bio-bigdata.hrbmu.edu.cn/CellMarker/

Genes (9):
- Ccl2 (C-C motif chemokine ligand 2)
- Ccl7 (C-C motif chemokine ligand 7)
- Elf5 (E74-like factor 5)
- Fam20a (FAM20A, golgi associated secretory pathway pseudokinase)
- Gpha2 (glycoprotein hormone alpha 2)
- Plekhb1 (pleckstrin homology domain containing B1)
- S100a4 (S100 calcium binding protein A4)
- Slc14a2 (solute carrier family 14 (urea transporter), member 2)
- Tm6sf1 (transmembrane 6 superfamily member 1)
